# Wounds and Injuries

Organism: Mus musculus
Source: Rat Genome Database disease ontology annotations
Further genes annotated only to more specific terms: 1038
Evidence codes: IDA direct assay; IEP expression pattern; IMP mutant phenotype; ISO sequence orthology

Damage inflicted on the body as the direct or indirect result of an external force, with or without disruption of structural continuity.

Genes annotated directly (48):
- Alox15 (arachidonate 15-lipoxygenase): IMP PMID:15708862
- Ankrd1 (ankyrin repeat domain 1): IEP PMID:15632022
- Arg1 (arginase, liver): ISO PMID:12069499
- Calca (calcitonin/calcitonin-related polypeptide, alpha): ISO from CTD PMID:18430544
- Cartpt (CART prepropeptide): disease progression, ISO PMID:29115641
- Cxcl1 (C-X-C motif chemokine ligand 1): ISO from CTD PMID:21192278
- Cxcl12 (C-X-C motif chemokine ligand 12): ISO PMID:19327017
- Cxcl2 (C-X-C motif chemokine ligand 2): ISO from CTD PMID:21192278
- Cxcl3 (C-X-C motif chemokine ligand 3): ISO from CTD PMID:21192278
- Dcn (decorin): ISO PMID:19393425
- Egf (epidermal growth factor): ISO PMID:15885173; ISO from CTD PMID:21967610
- Eng (endoglin): disease progression, IMP PMID:23349951
- Fgf2 (fibroblast growth factor 2): ISO from CTD PMID:11842932; ISO PMID:12533868; ISO PMID:16008728 | treatment, IDA PMID:21402405; ISO PMID:23603001
- Gc (vitamin D binding protein): ISO from CTD PMID:17852808 | treatment, ISO PMID:24263389
- Hgf (hepatocyte growth factor): treatment, ISO PMID:16572191
- Hmox1 (heme oxygenase 1): ISO from CTD PMID:12649161
- Hp (haptoglobin): ISO PMID:11521461 | treatment, ISO PMID:24263389
- Icam1 (intercellular adhesion molecule 1): ISO from CTD PMID:21192278
- Igf1 (insulin-like growth factor 1): IEP PMID:20713758; ISO PMID:21296499
- Il10 (interleukin 10): ISO PMID:14715528
- Il1a (interleukin 1 alpha): ISO PMID:18638276
- Il6 (interleukin 6): ISO from CTD PMID:21192278
- Lama3 (laminin, alpha 3): ISO from CTD PMID:15541073
- Lamb3 (laminin, beta 3): ISO from CTD PMID:15541073
- Lamc2 (laminin, gamma 2): ISO from CTD PMID:15541073
- Ltf (lactotransferrin): ISO from CTD PMID:16640825
- Lum (lumican): ISO from CTD PMID:24367547
- Mmp7 (matrix metallopeptidase 7): ISO PMID:9888422
- Mmp8 (matrix metallopeptidase 8): ISO from CTD PMID:11172683
- Mpo (myeloperoxidase): ISO from CTD PMID:21192278
- Oprl1 (opioid receptor-like 1): ISO PMID:11931711
- Optn (optineurin): ISO PMID:16109995
- Pdgfa (platelet derived growth factor, alpha): ISO PMID:18205704
- Pdgfb (platelet derived growth factor subunit B): ISO PMID:12533868 | treatment, ISO PMID:3280728
- Pdgfrb (platelet derived growth factor receptor, beta polypeptide): ISO PMID:12533868
- Plat (plasminogen activator, tissue): ISO PMID:25423126
- Pnoc (prepronociceptin): ISO PMID:11931711
- Postn (periostin, osteoblast specific factor): ISO PMID:22681660
- Ptpn1 (protein tyrosine phosphatase, non-receptor type 1): treatment, IMP PMID:25395617
- Sparc (secreted acidic cysteine rich glycoprotein): ISO PMID:8245406
- Spp1 (secreted phosphoprotein 1): ISO from CTD PMID:9525990
- Tgfb1 (transforming growth factor, beta 1): ISO PMID:12533868; ISO PMID:17117936
- Tgfb2 (transforming growth factor, beta 2): ISO PMID:17117936; ISO PMID:18205704
- Tgfb3 (transforming growth factor, beta 3): ISO PMID:18205704
- Timp1 (tissue inhibitor of metalloproteinase 1): ISO PMID:16683235
- Timp4 (tissue inhibitor of metalloproteinase 4): ISO PMID:10082471
- Tnf (tumor necrosis factor): ISO from CTD PMID:21192278
- Vegfa (vascular endothelial growth factor A): treatment, ISO PMID:23603001

Identifier: DOID:9001600
Synonyms: Injuries; Injuries, Wounds; Injury; Injury and Wounds; Research Related Injuries; Research-Related Injury
Parent terms: is a disease
Child terms with annotated genes: Spinal Cord Injuries (292); Radiation Injuries (89); Vascular System Injuries (18); Multiple Trauma (3); Penetrating Wounds (24); Surgical Wound (4); Traumatic Shock (3); Sprains and Strains (4); Asphyxia (25); Heat Stress Disorders (44); Crush Injuries (1); Electric Injuries (5); Thoracic Injuries (341); Cold Injury (6); Barotrauma (3); Bites and Stings (1); Bone Fractures (116); Back Injuries (10); Foreign Bodies (3); Joint Dislocations (56); Tooth Injuries (1); Nerve Injuries (47); limb injury (53); Shoulder Injuries (7); Tympanic Membrane Perforation (5); Birth Injuries (1); Rupture (9); Nervous System Trauma (618); Testicular Injury (6); Nonpenetrating Wounds (28); Frostbite (4); Burns (95); Cartilage Fractures (1); Tendon Injuries (20); Skeletal Muscle Injuries (6); Extravasation of Diagnostic and Therapeutic Materials (7); Hip Injuries (23); Self Mutilation (6)
